Organism: Aspergillus nidulans FGSC A4
Source: Gene Ontology annotations
Aspect: biological process
Evidence codes: IEA electronic annotation

Genes annotated directly (1):
- ANIA_01282 (putative Hsc70 cochaperone (SGT)): involved in, IEA

Further genes annotated to more specific terms (68):
- ANIA_00068 (SRP9/SRP21 family protein)
- ANIA_00405 (EMC6 family protein)
- ANIA_00417 (protein sec61)
- ANIA_00559 (TOM complex receptor protein TOM20)
- ANIA_00634 (ADP-ribosylation factor family protein)
- ANIA_00643 (RNA-binding signal recognition particle subunit SEC65)
- ANIA_00657 (putative mitochondrial outer membrane protein (Sam35))
- ANIA_00834 (protein-transporting protein SEC63)
- ANIA_00906 (karyopherin beta)
- ANIA_01105 (mitochondrial import receptor subunit TOM22)
- ANIA_01161 (membrane magnesium transporter family protein)
- ANIA_01293 (vacuolar protein sorting family 37 protein)
- ANIA_01442 (Sec63 complex subunit SEC66)
- ANIA_01526 (ER membrane complex subunit EMC3)
- ANIA_01940 (uncharacterized protein)
- ANIA_01981 (Rab geranylgeranyltransferase BET4)
- ANIA_02014 (signal recognition particle subunit SRP72)
- ANIA_02056 (CCDC47 family protein)
- ANIA_02222 (GTPase-activating protein GCS1)
- ANIA_02281 (protein pexC)
- ANIA_02991 (uncharacterized protein)
- ANIA_03098 (AAA family ATPase SEC18)
- ANIA_03122 (ChAPs family protein)
- ANIA_03131 (bifunctional AAA family ATPase chaperone/translocase BCS1)
- ANIA_03375 (DnaJ domain protein)
- ANIA_03747 (Rab geranylgeranyltransferase BET2)
- ANIA_03803 (glutathione S-transferase family protein)
- ANIA_04043 (signal recognition particle subunit SRP68)
- ANIA_04580 (signal recognition particle 14 kDa protein)
- ANIA_04589 (translocon subunit SSS1)
- ANIA_04728 (uncharacterized protein)
- ANIA_05625 (uncharacterized protein)
- ANIA_05705 (GOLPH3/VPS74 family protein)
- ANIA_05724 (membrane insertase COX18)
- ANIA_05912 (Arf family GTPase ARL1)
- ANIA_05951 (chaperone EMC4)
- ANIA_06269 (Sec62 family protein translocation protein)
- ANIA_06397 (BCS1 and AAA domain-containing protein)
- ANIA_06515 (protein GET4)
- ANIA_06627 (Signal recognition particle receptor subunit alpha)
- ANIA_07047 (protein-degrading AAA family ATPase MSP1)
- ANIA_07549 (BCS1 and AAA domain-containing protein)
- ANIA_07721 (translocon subunit SEC61)
- ANIA_08229 (membrane insertase OXA1)
- ANIA_08246 (signal recognition protein srpA)
- ANIA_10367 (ion-transporting P-type ATPase SPF1)
- ANIA_10404 (UPF0183 domain protein)
- ANIA_10828 (mitochondrial import receptor subunit TOM7)
- ANIA_11019 (ERF4 family protein)
- atg3
- atg4
- egd2
- erf2 (palmitoyltransferase ERF2)
- get1
- get3
- hsp70 (molecular chaperone Hsp70)
- mdm12 (ERMES complex subunit MDM12)
- mdmB (protein mdmB)
- mmm1 (ERMES complex subunit MMM1)
- pex19 (putative peroxisomal membrane protein receptor Pex19)
- pfa3
- pfa4 (palmitoyltransferase pfa4)
- pfa5
- sam50 (SAM complex subunit SAM50)
- sfh5 (protein sfh5)
- swf1
- tim10
- tom40 (TOM complex pore protein TOM40)

GO term: establishment of protein localization to membrane
The directed movement of a protein to a specific location in a membrane.
Identifier: GO:0090150
Synonyms: establishment of protein localisation in membrane; establishment of protein localization in membrane
Parent terms: is a establishment of protein localization; is a localization within membrane
Child terms with annotated genes: protein targeting to membrane (30); protein import into peroxisome membrane (2); protein insertion into membrane (28); establishment of protein localization to plasma membrane (8); extraction of mislocalized protein from membrane (2)
